Set: EP300
Organism: Homo sapiens
Source: Harmonizome dataset ENCODE Transcription Factor Targets (part 1 of 4)
Set type: transcription factor
Association: target gene-transcription factor associations by binding of transcription factor near transcription start site of gene
Measurement: transcription factor DNA-binding by ChIP-seq
E1A binding protein p300. This gene encodes the adenovirus E1A-associated cellular p300 transcriptional co-activator protein. It functions as histone acetyltransferase that regulates transcription via chromatin remodeling and is important in the processes of cell proliferation and differentiation. It mediates cAMP-gene regulation by binding specifically to phosphorylated CREB protein. This gene has also been identified as a co-activator of HIF1A (hypoxia-inducible factor 1 alpha), and thus plays a role in the stimulation of hypoxia-induced genes such as VEGF. Defects in this gene are a cause of Rubinstein-Taybi syndrome and may also play a role in epithelial cancer. [provided by RefSeq, Jul 2008] (NCBI Entrez Gene Database, 2033)
Link: http://www.ncbi.nlm.nih.gov/gene/2033

Genes (10930):
MIR4749, FKBPL, MFN1, MCAM, ATF6B, FBXO43, IL1RAPL2, FBXL14, BLVRB, H4C12, ACTR8, LYPD1, CHORDC1, MAP2K4, MORN1, CREG2, MIR648, GCFC2, CAPN1, ADAMTSL2, DDX39A, DIAPH3, RTL8C, MIR3651, AKAP11,
LIMK1, MIR622, MIR548H2, MIR578, KHDC1L, ADAM33, CDC40, CDC6, AHDC1, FAM218A, KCNC2, GLIS3, ATP6AP1, HGD, EFCAB14, MIR4665, F3, AGPAT2, CNTRL, CABP7, ANKK1, YJU2B, DNAL4, CHRNA10, LLGL1,
FAM20C, IMPDH2, MANSC4, MAT1A, NAA38, LINC00323, B3GAT3, MED10, DOK5, LASP1, MMP27, DHX33, LOC399815, LOC100130264, C1GALT1, MIR1284, BBLN, LURAP1, BLOC1S5-TXNDC5, FMNL3, LOC644145, MIR320B1, AK2, KIF16B, IRF1,
MZB1, CDC25C, MIR152, CFAP97, HAPSTR1, ARHGAP4, AQP5, ODAD1, NDUFB4, FBXO30, BICD1, HSPBAP1, LRRC25, MUL1, ADIPOQ, LTB4R, MRPL38, GPHN, DMBX1, TEKTIP1, DPYS, CHMP6, FEM1A, ANKRD33, ZNF22-AS1,
LMOD3, LOC652276, BLOC1S5, GPR12, ATOH1, GTF3C5, FAM163A, DUSP13B, MIR4634, LOC150776, GFER, GMEB2, LCN8, DYNLT1, ADNP2, EFCAB6, ING3, ABT1, DGAT2L6, CASTOR2, CHN2, KCTD12, CDRT4, CANT1, DCLK3,
GLIS2, LOC646862, MIR4777, CATSPER4, AKAIN1, B4GALT4, LOC100131691, MIR302C, MIR1976, EEIG2, H2BP1, ERCC4, DNAJC12, MIAT, NDUFAF7, CELF4, ITGA5, FAM161A, ARHGAP9, HIVEP3, LINC00314, MIR451A, DNAJC30, FOXG1, CCHCR1,
EME1, MIIP, CDHR4, MIR4317, BAHCC1, LY6H, GZMH, MRPS16, ATM, COL6A4P1, BOLA2B, CDC34, BAGE2, IGFL3, MIR3659, CNN1, LSM4, CCL3, ARHGEF1, ADAM3A, KIFC2, MYO3A, CT55, MAGOHB, EIF3E,
MRPL2, LOC653653, DPP7, ERBB2, ALKBH1, MTMR4, HK2, HGF, KIDINS220, AZIN2, LRP3, DBNDD2, GAD1, FKBP11, CHD3, KCTD17, INSIG2, EPN2, CNTNAP1, LYPD4, DOK1, BPGM, CHRNA6, HMX3, ALDH2,
HGS, CHRAC1, MIR936, ATG9A, HUWE1, FOXL2, GLRA1, ANO5, ESD, AURKA, GMCL1, MBTD1, MIR3609, CLU, ABCG5, YJU2, MIR3529, MIR3689D2, COMMD6, CSN3, EBF1, LRRC15, IL20RB, ENTPD1, HNRNPH2,
MED4, MSI1, HAND2, C11orf16, BHMT2, HNRNPC, MC3R, IFI16, LOC401127, MIR216B, AMZ2, CHST7, MINDY1, SPMIP3, CD37, CILK1, GOLGA6L9, FAM53B, MIEF1, CCNA2, EEF1E1-BLOC1S5, CACTIN, LOC100506804, FAM76A, ATXN7,
HMSD, ABCA12, ADK, GPBP1, FAM234B, LOC284344, CCDC15, GSDME, HOXD9, CXCL9, GPATCH2L, MIR3202-1, C6, H4C2, MIR100HG, TRIR, ELP3, BOK-AS1, MAPRE2, KAT8, CARMIL3, HBEGF, EMC8, MIR196A1, ESRP2,
ACAD10, LLPH, GOLGA5, HOXA11, CES2, CLSTN1, FGD4, LRTOMT, EBI3, LDLRAD4, CD99P1, HMMR, CEBPA, CFAP210, B3GNT2, HELLS, MIR4754, ANKRD36, IDH3G, ENY2, DNAJC5B, FYCO1, BAIAP2, FAT1, LINC00319,
GOLIM4, CTSW, DCAF12, MBTPS2, IDE, MTRES1, GAMT, DOCK1, LDB3, CTTNBP2, AMER2, DAAM2, FAM110B, IQCC, EML6, NASP, CRK, LINC02875, CEP126, MOGAT2, DBNDD1, ABL2, LARS1, LRWD1, ATN1,
N4BP2, ALDOA, NAP1L2, ADM5, HDAC2, LOC100190986, CAPS, DDA1, DBIL5P, CHPT1, MRPL49, GUCA2A, DGKA, MIR627, CD46, EEF2, MOXD1, NDST1, LOC90246, CDS1, CLEC4G, CALML4, PABIR2, CLK3, DSCAML1,
FLNA, GARIN5A, GPR87, CTAGE6, GOLGA6D, MED25, LRRN4CL, GORASP1, ADAMTS14, AKR1C2, HOXC11, MVD, GLTPD2, LOC647323, MIR548J, GPRIN3, LOC100130298, GHR, LONRF1, ATP5F1B, FAM138A, MIR30A, MIR17, CDH2, ATP1B1,
GUCY2F, LOC730668, DACT1, FAN1, GRIN2A, DIS3L2, MIR4453HG, KIF18B, GLTP, IL27RA, N4BP2L1, BPIFB3, GAL3ST1, BICRA, MAP2K2, RNF32-DT, BTNL2, HSPH1, CPNE8, GCOM1, MIR4763, GPR75, MIR1288, IL7R, ELAPOR2,
HTR2B, CMSS1, G3BP2, B3GALT6, DELE1, ANKIB1, ECRG4, LOC388553, FIP1L1, FUCA2, DBT, JAZF1-AS1, AIP, ASPN, C1QA, MIR1224, BOLL, ERCC2, IL12A, BORCS8, KBTBD3, MIR4747, GPR68, EFCAB10, MIR3142,
LOC283922, DHFR2, MIR200A, ADGRA2, CMPK1, NDUFC1, HYCC2, FSBP, CBY3, GRIP2, CFAP20, HSPA12A, MIR302F, HSPA6, CNNM3, ENO3, CEP152, FBXO41, ATCAY, NFATC3, LOC154761, MEP1A, CCDC57, IKZF1, H2AB1,
IL18, LOC145845, DNA2, MARCHF5, CCDC93, ANXA11, NDFIP1, MAP10, NANOG, DLG3, DNASE1L3, GAPT, AGMAT, KRTAP24-1, MPDZ, MTARC1, GALNT5, CBY1, HLTF, AFF1, GNPDA1, HAUS7, LOC100128398, COL26A1, AKAP6,
FAXDC2, ELP4, NAP1L5, BRCA2, AGO3, MIR638, DKC1, ANKRD53, CHIT1, DSC3, MTMR8, DNAJB9, CT62, CHST9, NDUFS4, HOXA10, ABRACL, ASH1L, GLUL, ADORA3, LINC02716, ATG4B, DAPP1, MIR4716, FAT4,
LOC440461, ELP2, GTF3C3, CBFA2T3, FEM1C, AIMP2, CDH5, DRC12, FAM120A2P, HERC2, ADGRB1, KRTAP10-12, KIRREL3-AS3, GIPC1, AMELY, LOC284837, BLK, CCT4, AIRN, POFUT4, HMG20A, NOP53, GASK1A, LAMC3, CTH,
APEX1, ADRA2A, MIR4741, CEACAM18, FERMT2, DUSP18, ATF7IP, PLAAT2, ELOVL1, MEF2A, METTL21C, ERGIC1, CSPG5, MOG, NBPF3, KIAA1328, FAM78B, FASTKD2, GBGT1, GLB1L2, B3GNT9, ESRRG, BBS2, MIS18BP1, LOC100507156,
FRMD8, ABCG1, ARID1B, CXXC1, LRRC23, EIF3I, ERI1, CXCR3, MPDU1, KCNE5, GNAQ, MIR497, LOC100506746, MRPL45P2, KLRA1P, FABP6, CEP131, ADSS1, IQGAP1, GATA2, ADAM22, DOP1A, CACTIN-AS1, DKK3, COPE,
CCDC85B, ATG10, ANKRD18B, MIOX, COQ5, LOC728730, ANKRD2, CEACAM8, CACYBP, MIR1-1, FRMD3, ATP5PD, GLP1R, LOC100289361, ARL4A, HDAC10, HSPB3, FUT1, MIR1260B, KRTAP2-1, PLPPR5, ARHGAP18, ITGA9, CRYL1, DNMT3L,
MAP3K3, LINC02167, AHI1-DT, EPGN, HSBP1L1, MCM7, ACKR1, FLJ41941, CIBAR1-DT, HES5, GHRL, MAP7, DEDD2, FXR1, NEK1, CIZ1, DNAJC18, LINC00596, BAGE5, NECAP1, IGF2R, NCS1, MRPS15, ALDH3B2, GPS2,
C9orf72, ENHO, CAMK1, FMR1-AS1, LOC100507373, LOC100506801, LOC81691, ABAT, LRRC49, ANKAR, CTSB, AKT2, CYP39A1, LRFN4, LRRTM3, MRPS18C, ABCC9, LINC00597, LRRTM1, GEMIN8P4, BMP10, DNAH1, LOC100287944, BPESC1, HAUS1,
KLHL23, DEK, CDK2AP2, IL9, ACE2, ARHGAP1, MIEN1, KHDRBS1, NCOA4, KRT19, FLJ31662, GADD45GIP1, CCL4, GCGR, MNS1, GAA, COA8, STEEP1, CSF2RB, MLC1, MIR1227, FRRS1L, MTRNR2L6, ANKRD18DP, CHIC1,
HNF1A, ANKRD63, KLHL15, MIR4453, GOLGB1, MIR4326, ENO1-AS1, ARHGAP33, DDX12P, EXTL3, CPNE5, ATF4, LTBP2, SPMIP4, MED11, MCOLN2, CD2BP2, C8orf33, KCNQ2, MIR1915HG, NCBP1, MIR4764, FAM81B, ISG15, KPNA2,
GAPDH, CNRIP1, CCDC28A, C1QTNF6, CCT6A3P, MIR1203, FMOD, CDH20, MIR9-1HG, GPANK1, MRPL48, AP1S1, AOC3, JKAMP, FHIP1A, ANAPC1, MIR4642, FAM111A, IGFLR1, NECAB1, MIR4480, FBP2, AP5Z1, LOXL2, SMIM29,
BAG2, FOXB1, HEATR1, GLRA4, ANKRD34C, MPV17L, CCDC112, BSX, C1orf35, C9orf43, MICAL3, MGA, HES2, GFM2, MYADML2, CCDC87, ANK2, CIB1, C22orf31, CDH4, HTRA2, LMTK3, COXFA4L2, GABBR2, LOC100507634,
KIF13A, COX7C, ADAM19, BLOC1S1, FZD10, NBPF1, CYP2U1, KLHL12, ZNG1B, ALPL, GPR150, HTR1D, ANKRD20A3P, FGG, CD44, MPPED1, CCNJL, LOC100422737, SLF1, LOC102288414, NCAN, CLUL1, MRPS17, PHETA2, ACSS3,
LOC101928991, ISYNA1, MAML2, ATOH7, BNIP3, ADPRM, HFE, GRM7, CCDC126, AMN, ATP9A, LENEP, MYSM1, GALNT18, CPNE6, IRS1, IK, EXOSC10, MIR3165, LDHC, ANXA2, MPP4, NGLY1, MRPL10, FBLN7,
GGNBP1, CXXC1P1, CDH10, GAL3ST4, CRYGS, CGN, GJA4, GABARAPL1, BRSK2, MIR922, GIMAP8, FAM167A, MIR4435-2, AK3, MIR611, LOC728084, GAR1, CDCP1, LZTR1, MGAT3, AGK, DCDC2C, GSTO1, H19, C10orf88,
ARHGAP39, CLEC14A, HEYL, AFAP1L2, DEMA1, FRAT1, MIR548O2, EPHB2, MOSPD1, ARRB1, MIR4493, CPXM2, GDNF, AGAP1, MIR4257, CNKSR2, CDH3, L3MBTL3, ALG12, ADARB2-AS1, HAUS5, CEP85L, CCDC66, GNRHR2, DUX4L4,
IFI35, ASIC1, GTSE1, AARD, DNAJA1, NFKBIA, HLA-A, MIR4655, CHI3L2, FCGR2C, MRPL24, KLRB1, GPR37, MTCH1, SERTM2, NDUFV1, CFAP90, DNAJC10, JMJD7-PLA2G4B, CCP110, HHAT, MIR106A, FAM133A, ERP44, CACNG2,
ANKRD61, AHSP, CCDC85C, ARHGAP23, LETM1, CBX6, ERC2-IT1, ATP2C2, LYPD3, GPN3, CEACAM1, DOT1L, KRTAP21-3, CD53, ANP32B, CIAO3, ARGFXP2, CTNNB1, ADAM12, DCAF15, LRRC27, CTR9, AMMECR1L, MIR4652, ADSS2,
MIR3618, KDM4C, ANO8, MIR4725, FAM110A, GSTA4, ADM, ERG28, DBNL, EXOC3L4, MTR, ALG3, DEFB136, DPCD, IL7, EEFSEC, NAIF1, LPAR2, GPAA1, MIR4756, GADL1, APOC4-APOC2, EOLA2, KLF9, ERBB4,
ACSL4, DCAF8L1, BTBD17, GOLM2, CENPB, LIF, ASCL4, FGF5, CD274, MAPKAP1, FAM168A, B3GNT3, C4BPB, CLN5, HYMAI, LEPROTL1, NFAM1, CLCC1, GLG1, DLX4, KCNJ6, LARP1, HTR6, LOC554206, MTMR12,
CCL1, CAMK2N1, DNAJC19, LINC00254, MXRA7, EDN1, HSPG2, DNMBP, IFRD1, EPS15L1, HIPK1, LINC02902, NDUFA8, LRRC42, MBD4, ARFIP2, LINC00336, DNAJC17, MTMR10, NFIA, MANBA, GSN, NABP1, AP1G2, HELZ,
PCOTH, BROX, HMGA1P7, EXOC8, DBI, GSKIP, FBXO11, HP, BTBD3, ANKRD13C-DT, MIR1229, ANKFY1, C10orf55, GRB7, CUZD1, MCM2, MIR3656, DNAAF9, CREB3, PRXL2C, KDSR, CCAR1, MED19, CNNM4, IFT88,
CASQ2, BRSK1, MIR1253, DIPK1B, FANCI, KLHL34, MAPK12, MIR376A2, HTT-AS, MIR3688-2, MOS, CD5, GALNT10, MED23, ALG14, LAMTOR2, ARID5A, BAGE, LOC440434, ITPA, AGO1, LRRTM2, MGAT5, GUCA2B, H3C10,
MAP1A, CLEC6A, CBX4, CALCOCO1, HIC2, NCF2, ANO7, AQP6, HPD, CHST10, DCTN2, FKTN, FLJ16779, HECW1, AKR1C4, MIR191, MITD1, CNNM1, LOC100134868, MMP10, MIR4638, FAM241A, MUSK, FLACC1, EFCAB7,
ARL5B, LHX3, KRT78, ATPAF2, FUT5, HAX1, CEP170B, LDLR, CYYR1, MIR4489, CYMP, ERGIC2, ACOX1, GLI3, DST, CDHR5, FEZ1, CCDC42, HNRNPH3, HSPE1, ME1, ECT2, HNRNPA2B1, HEMGN, MIR551A,
GLT8D2, EXO5, LOC100128361, AKR1A1, GPS1, BAG4, DUX4L2, CHRNA7, NALF2, FRMPD1, INSL4, FDXACB1, APOBEC4, DUSP10, BMP4, DUX4L8, ARL13A, HSD17B7P2, MIR623, NDFIP2, ENG, REX1BD, STUM, FAM135A, CDK11A,
BACC1, EDC3, C22orf46P, LOC145837, IL38, MAN2A2, HSD17B11, C2CD4D, KNOP1, ASB16, KLHL35, CMTM1, APPBP2, ERCC6L2-AS1, IMMP1L, CBARP, CES5A, H2AC16, IRAK1BP1, MIR432, MIRLET7A2, PCLAF, MIR1180, LRP12, SPEM2,
CXCL10, CERS6, LYNX1, ARRDC2, CSF1R, GP5, CLDN20, MRPS27, GP9, LOC113230, LRCH3, SPMAP1, HERC5, ETS1, ICAM1, EFNB2, HDAC6, ERVK13-1, MIR4644, C1R, NEDD4L, DAZAP1, FTSJ1, INAFM1, ESYT3,
INPP5E, NEK5, ESRRB, CKB, DYRK1B, D21S2088E, KLK6, MYG1, CPSF4L, LINC01548, LTBP4, MYO5A, HINT3, MIR4734, CRPPA, MRPS26, MARCKS, CARD6, CXCL17, ABCA8, LYPLA2, LOC100240735, CASQ1, C4orf46, MIR3689C,
FKRP, MAP7D1, H3C12, GLIPR2, POPDC1, CDK15, CCDC148, MGC72080, CRADD, MUC20, LIN52, CGRRF1, NEU3, EFCAB12, CADM2, FGF2, EXOSC7, EPHB3, B4GALNT4, FHIP2B, ATG7, LMNTD1, IFNAR1, AHCYL2, ANKRD18A,
FBXO31, MARCHF8, LOC100506207, ALPI, AGR2, GZF1, CSKMT, MAN2B1, MIR3613, CLMB, CTSF, HSPBP1, MIR449A, FAM24A, EP300, ABCA17P, CAV2, MIR5047, LOC100132215, GOT1, MIR3660, CD247, LOC93622, MROH9, VPS50,
CCDC17, HDHD5, MIR1252, ACBD4, CCDC144BP, CKAP2, GSK3B, HLA-L, CFAP77, GNAI2, MIR4439, LY86, ELMOD3, FAM20A, CARD8-AS1, LOC100506122, BMS1P4, C8B, MIR4270, MIR548AI, INSM2, BACH1, ERG, CELF3, GNAT1,
L2HGDH, DDX17, CHMP5, GGA2, GPC2, CCL7, MIR4472-2, CBLN2, TSLIG3A, MCF2L-AS1, ESR2, KCTD8, ANKRD36BP2, KCNJ14, FADS1, MINK1, BORCS8-MEF2B, C1QTNF12, HHLA2, MIR3173, C11orf87, CCR7, FCRLB, FOXQ1, DCDC1,
GPR137, LRRC55, NAP1L4, ATG12, DALRD3, ATP6V1E1, GPR21, DEPDC7, CHD2, ANKRD20A5P, AAMP, CTAGE7P, MANBAL, ACP2, MIR330, MASTL, MAP7D2, EHBP1, MTARC2, HFM1, CLRN2, BLOC1S1-RDH5, FCGBP, CHTF18, CDC20,
DMRT1, DGKQ, DCUN1D5, CTU1, LINC00862, KCNK1, GMNN, HEPH, STMP1, MIR99B, DDO, LANCL1, APEH, NHLRC3, KLKP1, ITPKB, CYP51A1, KLHL25, DDHD2, DENND4B, GLMN, CEP104, LOC100507250, CLN8, GPER1,
HEPACAM, CEP162, CAMSAP2, IFI44, CCBE1, LOC286359, DNAJB14, KRTAP10-2, MTG1, ADAT2, CEND1, FADS2, HOMER3, SINHCAF, FADS6, GPR146, H3C1, MYL6B, BTBD2, LAMC1, MT1IP, GARIN2, AADAT, INTU, FAAP20,
C1QC, GTF2H2, COG7, AGTR1, KREMEN1, GAD2, DDX1, ABCA9, DAB2IP, ACSS2, MIR4324, KCTD16, FAM124A, IGSF22, MIR1286, MTNR1B, BHMT, BOD1, ACACA, DOP1B, FAF2, MIPEP, ABHD16A, DAZL, ICOSLG,
BORCS6, LRRIQ1, CCSER2, LOC100506023, MIR1184-2, HNRNPA3, ACAP1, BCL7A, GABRB1, CLMN, EEF1AKMT3, CENPQ, SLC49A4, GALNT2, DAW1, LHFPL5, MRGPRF, COL4A1, CAND2, LOC100507377, JPH4, LOXL1, MIR130B, MIR4513, MROH7-TTC4,
COL11A1, GNG13, DESI2, HEXD, CENPS-CORT, MATN1, RAMAC, C10orf67, DRC4, CRH, CENPE, MEA1, FAM182B, LGI4, NCEH1, METTL4, FAM184B, MARCHF10, TLCD3A, CUTA, IFNA2, C18orf54, MIR376C, IDH3A, DDX60,
B4GALT1, CEP192, ATF5, ACTA2, LGALSL, ADAM30, FAM234A, ITGB1BP1, AKAP1, MIR135A1, KRTAP2-2, HS1BP3, MIDN, DND1, ITGA2B, GLRX5, COPS7A, BST2, BOK, H2BP2, ERLIN2, FAIM2, EVPLL, GPD2, EHD3,
FCER2, MIR3158-2, IYD, MIR451B, BTN1A1, CLCA3P, COLGALT1, HARBI1, HMGCL, LY96, GPNMB, DCLK2, GFOD2, MIR1265, HDAC7, GMFG, MYNN, C1orf52, H2AZ2, BSND, KLK2, F8A1, HCAR2, LRRC32, KLF11,
CCAR2, BDH1, BEST4, BCAS4, CSAG1, GFRAL, ELOVL6, FBXO17, LAMA5, ACOX2, MARCHF4, GPAT3, CARHSP1, FAM171B, CA1, FGFR2, CATIP, GBX1, HNMT, CCR3, GCHFR, RMP64, DGLUCY, ACTN4, GALNT9,
ASB13, FBP1, LRP2BP, DNAAF11, C4BPA, IL11, EFCC1, MIR335, CCNB2, KIF4A, ARHGEF26-AS1, KAZALD1, CES4A, LINC00479, HLA-DRB5, DDX39B, LYRM2, COL3A1, CDCP2, C21orf91-OT1, FDX1, BZW2, BBS5, GNA13, CIART,
ERICH6, COQ4, KRTAP5-10, DUSP9, BAIAP3, BANK1, ALG10B, GSDMC, CFLAR-AS1, ITPKA, FBXL13, BATF, LRP5, ABHD17B, JAM2, CYRIA, ARHGAP8, ABHD6, KRT9, APCDD1L, CATSPER2P1, C6orf47, C3orf36, FAM199X, LINC02909,
LRIF1, MIR4308, FYTTD1, IL23A, FBXO38, ACSM2A, DNAJC11, LOC100130452, CYP2W1, MIR16-2, ITIH2, METTL8, MAP2K5, MS4A1, NAA30, LOC100287042, LRCH2, CTDNEP1, GALNT11, HYAL3, BAIAP2L2, CHST15, AKAP12, IRX5, LINC00261,
CLDN9, ERI2, CRACR2B, DNM1P41, CCR4, PICSAR, HOMER2, MAP9, DDX46, IMP3, HOMEZ, CYP4B1, ANXA5, CORO2A, GDF2, MAS1, AURKC, CTSO, CLMP, ADAMTS12, MAPK8, EMP2, CCL16, CORIN, LOC646938,
MIR194-2, ERCC6, GRHL1, MIR3936HG, CCL4L1, CITED1, KRTAP12-4, EIF3IP1, NEIL2, CPA1, BSPRY, EPN1, ELAPOR1, MIR4706, MOGAT3, DENR, KICS2, KLK1, CTBP1-DT, MIR192, GORASP2, LGI2, COMMD2, LOC100289650, EBF2,
LRRC40, ITPK1-AS1, TASL, MIR93, FNBP4, IGSF9B, ASB3, IL5, BIRC3, M6PR, TMEM250, ADORA1, DEFB113, ETNPPL, HAUS2, CFL1P1, LSM3, IFI27L2, INSL5, IFT122, EFNA5, KCNH2, ATP2A1, FNIP1, HSCB,
C8orf44-SGK3, LSM11, ABCF2, HIF1A, DACT2, ECEL1, EIF3L, CLUH, LAMTOR1, MYCT1, DUSP16, KIF26A, KCNT2, L3MBTL1, CAPN14, ADRM1, METTL9, ENOX1, ERMAP, MDN1, JCHAIN, CUL5, NACC2, MIR3649, MYLIP,
MCM3, MORC2-AS1, BBC3, FLT1, LMX1B, E2F5, KATNAL1, ACTL7B, DPY19L3, FABP5P3, ELMO1, NAAA, FLJ22184, GBP1, DLGAP5, FLJ13224, NBPF11, CRYZ, CILP, CLDN2, ALOX15P1, MIR3622A, MYH13, CES3, HLA-DMA,
GNG10, CELF6, ITM2C, GINM1, MALSU1, GPR62, FANK1, ATP10A, DNASE1L2, DEF8, AQP7P1, HNF1B, FTX, MIR4466, EXD2, HMCN1, MAGEE1, INPP1, COL13A1, ANO2, AOAH, ANKS3, DDB2, LOC285847, FHL2,
COL6A2, CDC42SE1, FAM227A, MEN1, COMTD1, HYAL1, ANKRD31, DENND4A, CDKN2B, B3GNT8, MIR548Z, LINC00112, MRGPRX3, HNRNPAB, LAMA4, CACNA2D3, NEUROD4, CHUK, GSTZ1, CLTC, C3orf52, DOK6, COPZ2, CARF, MIR3689B,
MTF1, HEBP2, LRRC4, MMP11, DDR1, LOC100289656, CCDC63, LINC02249, SPRING1, KCNK6, HYPK, DBP, BGN, KPNA7, ABCA11P, DDX11L2, FOXM1, CEBPD, GEMIN4, ZNF473CR, ANGPT1, CCKBR, CSMD2, MXD1, NDUFA1,
DTX1, LAD1, FBXO46, GRIN3A, GOLPH3, CEP68, MIR9-1, NFIC, MIR3939, XTBD1, GPR148, GNG4, EEF1DP3, MICU2, MT1M, FBXL8, DENND10, DNALI1, MIR339, MAP2K1, RETREG2, FUT9, GPR18, ENPP3, CELF2,
MIPOL1, LOC146481, KIAA0319, LGALS9, MLF1, ASF1A, EVA1B, FZD2, EIF1AD, ARFGAP3, LMOD2, ALOX5, MIR221, CDC16, LZTS2, COLCA1, IQCB1, AK4, CNTNAP2, FFAR3, DIAPH2, CSTB, ELK1, IL21R, EEF2K,
LIX1, FABP4, NIPSNAP2, MIR4714, C1orf74, KANSL1, BCKDHA, NARS2, IRF6, MIR1539, DKK1, GTF2IRD2, CPS1, LPP, CHD1L, EPB41L3, METTL17, ELL, AIDA, SACK1G, NEIL1, HS6ST2, KCNC3, KLHL31, CABYR,
GNG11, CNIH2, FBXL6, MIR4721, CCDC8, LTV1, KRTAP3-1, MAP2K7, ATPSCKMT, MIR194-1, LOC100335030, LOC646903, CCL26, BAGE4, GALNT7, GRM1, LOC388242, HRH3, CLIC6, ACAA1, CPT2, COL9A3, CREM, ACSF3, LOC100507600,
HMGCS2, MECP2, F5, CBX1, IGHMBP2, MTHFD2L, ARHGDIG, EPHX3, CCDC77, EDNRA, COX19, ARHGAP28, CNOT11, CALHM2, MIR4451, ACP3, COMMD9, LPAR1, NAPRT, NCRUPAR, JPX, GUCY2EP, MGME1, BCAP29, NEK11,
ATAT1, NAA11, LRRN3, KLHL33, APOM, LRP11, DLGAP1, IP6K2, TMT1B, LOC389247, APOC4, LST1, FUBP3, KNDC1, AK9, GNAZ, ADI1, HDGFL2, GUCY1B1, LOC729603, CCDC163, RESF1, EIF2A, FOXK1, CAPRIN2,
MIR22, IARS2, CLCN6, FGF1, B4GALNT2, FAM184A, DCP1A, C2orf69, H2AC11, ARNT, LOC100240734, KYAT3, LMO2, MIR3622B, FGA, KBTBD12, ARHGAP20, H4C1, CERS5, CHMP4B, CIT, MIR4449, CCDC7, POGLUT3, MYBPHL,
IL20, BBS4, ASB2, ANGEL2, ENDOD1, GPX8, LOC100505718, GFOD1, COPS9, MRPS21, POFUT3, CASP7, MIR759, CALM3, RUBCN, CTRB1, C19orf47, FBXL12, ASAP2, ADAM9, AFM, CENPK, NEB, MIR548F1, FHIP1B,
ADAD2, FAM194C, CD151, GTSF1, CGB1, ZFTA, NDP, MIR198, MAN2B2, DENND6A, CLDN25, DVL2, MTMR1, HMGN1, GPR174, CCS, JAKMIP1, CPQ, DCTN1, DOCK8, MRPS30, KLHL27, H2BC1, EML5, LCA5,
MAP4K5, MANEAL, GTPBP2, MIR3158-1, FAM138B, MAT2B, LINC01588, LOC100505478, ATP2A2, KCNQ5, GPR139, CTTNBP2NL, DLG5, MIR211, CD300LG, H4C5, LOC100506172, NELL1, CAT, FILIP1L, MARK1, LOC100499489, MRM1, CALN1, FBXL15,
AJAP1, HHIP, ARHGAP25, FARP2, A3GALT2, KRTAP5-3, CHAMP1, C12orf43, FAM27C, PVALEF, FLNC, FOXH1, TAFA2, DNAH7, LRRC57, GPATCH8, KDM6A, H4C14, COL1A1, TLE5, MIR137, BTRC, DMPK, NDUFAF5, DRAP1,
CDKN2A, LINC00410, HLA-DPB2, CRMP1, BLZF1, ATP6V1C2, POGLUT2, GPR88, GDF7, COA6, ERO1B, HOXC12, LOC100128288, IQCK, LRRC10, MIR3150A, CDHR1, DNM3OS, JAG2, GDAP1L1, CSPP1, EIF4G3, CKLF, DCBLD1, ARAF,
MIR125B1, CAD, DNM2, LINC00229, ERC1, CRY1, CASP4, MRPS2, MIR4698, GAB1, GID4, GRK7, IL1B, CDK6, NCMAP, CCNY, BRD8, ELF5, FBH1, CERT1, ATOX1, MS4A14, EXOSC9, CDK2AP1, ARID3B,
MDFI, ATRN, WASHC5, ARHGAP11B, DPT, AOX1, KRTAP10-6, HMG20B, TSPOAP1, CD300LF, ABHD14B, CRABP1, ATRIP, FAM177B, ARHGEF40, ERLIN1, ENKD1, FLJ25758, EOMES, CSTF2, DOCK6, AFMID, ACTL8, LOC100130872, CADPS,
GRN, KCND2, CMC1, MIR421, GCK, AQP4-AS1, GPATCH3, MST1P2, CNMD, MIR20A, IGF2BP2, MBD5, NOCT, ALKBH3, B3GALNT2, MIR149, ATMIN, ATXN3, UQCC6, IL40, C5orf46, EVPL, CCRL2, MUM1, NEURL1B,
HOXC4, CD79B, FAM223B, BOLA3-DT, CLCN3, MIR631, CIB4, COX6B2, FABP12, KLHL4, PHAF1, ITM2A, CHSY3, ARL8A, CASP2, F11R, RTL8A, ACIN1, CARD19, FBXO2, FADD, C5orf34, ADGRA1, LOC100128076, ELP6,
APTX, LOC643387, MIR3198-2, IRGM, JADE1, FOXL2NB, LOC441204, PPP3CA-DT, AGRN, DLEU2, GCSH, CCDC68, FIBIN, MIR7-3, MPHOSPH10, BCOR, H2BC12, DUSP21, GZMM, CKS2, MXD4, AKIRIN2, AP2A1, AAAS, MIR4681,
KDM4B, NCR3LG1, ALDH3A1, GTF2B, FIGNL1, KY, NGFR, MIR4679-1, KCNQ1OT1, C5orf63, GPC5, ECPAS, ADAT3, GPR137B, BATF3, KLHL38, ARHGAP40, EIF4E, ANKRD30BL, CEP76, DLK2, LOC645434, GBA1, ADGRG3, KLF12,
ARMH4, ELANE, ATF3, BIN3, MIR4530, HES4, BLTP1, LINGO4, LARGE1, COX7A2, GRIN2C, IRX2-DT, LINC02860, MSH3, FAH, MUCL3, NCR1, ADGRE2, MIR19A, CSNK2B, LPCAT1, ACOT9, FBXW4, CCDC83, IGF2BP1,
DEDD, HINT1, DOC2B, CASK, ANKRD20A11P, GPAM, AP2A2, EXOG, ALOX12, FAM8A1, CHMP2B, LATS1, CCDC180, COL28A1, MIR302B, MSLN, LOC100289511, CENPL, MAST1, FAXC, FARS2, CALD1, MIR4732, DPY19L2P1, NDUFB9,
GSTK1, LIPA, TENT5C, KL, HTR2C, MSMP, ELAVL3, GRAMD2A, C1QBP, GRHL2, CD79A, DCLRE1B, HGH1, CYP26A1, MIR193A, ANKRA2, MTRFR, ENPP1, BTN3A3, MIR4796, ENTREP3, MNAT1, EXOSC5, FOXE1, FN3KRP,
NHEG1, EMP3, MRS2, GINS1, EML4, CENPU, CEP78, MSRB2, CHERP, ENOX2, MIR31HG, FEZF2, MIRLET7BHG, CPO, AQP11, DUSP7, F2RL2, SLC49A3, AHI1, GJC2, CCNDBP1, B3GLCT, FTH1, B4GALT2, CHRM1,
AMER1, GNL3L, EPB41L2, GDPD2, HIPK2, LOC439994, GJD3, CIDEA, BBOF1, DBR1, AZIN1, FPGT-TNNI3K, CDCA5, DPY19L2P3, CRHBP, MIR769, KLHL7, COX17, CDKL1, FAM110D, CTXN3, MIR4437, FLJ45079, ADH1A, MORC3,
FER1L4, TERB2, HDC, MYOZ2, INO80, CLASRP, ADGRF1, DAAM1, MIR96, MIR4441, H3C3, MIR670, KATNAL2, C2CD4C, CBX2, CRLS1, APOL3, MSL2, CAAP1, IFFO1, MIR4645, CPEB2, ABCC6P2, MON1A, DDX49,
DVL3, LOC100131347, LRRC45, MILR1, FLT4, NALCN, DDX24, MIR938, GGT3P, LBH, ADAMTS16, CNOT8, IL22RA1, ANAPC7, A4GALT, GDF9, FAM120C, CUEDC1, IRF7, MIR564, PRORP, MIR486-1, CCDC6, MKRN3, GTF2H3,
RTL6, MIR935, BEX4, MED9, LOC344967, FBXW9, MAB21L1, DDX60L, CGB2, GOLGA6B, MIR4739, MOSPD2, CA13, KCNE3, MAK16, CRYAA, MIR4318, DHX57, DIRAS2, CKAP4, MPND, CRACR2A, ACYP1, NDUFAF1, ARHGAP31,
MINPP1, DRC8, MIR3180-2, CFH, ERAL1, MED1, DLX1, LOC200772, DDX52, COPS7B, ATAD1, BAX, MOB3A, JADE2, APOL6, LOC729506, DOCK10, LPL, CDCA2, ETV1, LILRA4, GNAO1, GIMAP6, SPATA46, MRI1,
ITPRIPL2, MIR4323, MIR146B, DHX36, GRAP, ALKBH8, CD9, C11orf96, HS6ST3, DIP2C, CEACAM19, C5, FAM201A, CLEC11A, LINGO2, HEPACAM2, DEFB123, FAS-AS1, TCIM, INHBC, DSE, LILRB5, MFAP4, CD59, BAZ2A,
MIR3648-1, PLAAT5, CA3, LMBR1L, GRPEL1, DSN1, DRG1, LOC100506688, ATP6V1B2, CCDC22, CHST1, MIR1281, GAS2L2, CARNS1, MIR614, DGKI, HEATR3, KIAA0040, MIR29A, GPSM3, CIBAR2, GRK3, ESPNL, GPR34, MIR4420,
HSPA1B, C4orf51, HAMP, CPN2, GK5, CDK5, GOPC, MAP1LC3B, MIR3126, LRRC34, C22orf23, BORCS5, DUSP2, NECAB3, ARHGAP19, NAPSA, HAUS8, DAGLA, COL25A1, FSD1L, BTLA, DIO3, EIF6, SPATA31G1, ABCD1,
DNM3, CHRNB2, MIR124-2, KRTAP7-1, KIF1A, MND1, C10orf105, CMKLR1, CRYAB, CHRNA4, CD72, EYA4, DDHD1, NDUFA2, LRFN5, C6orf62, MECOM, DEFB119, C11orf86, DMRTC2, GNAL, BCAP31, FYN, C8orf34, HNRNPK,
HOXB6, CFAP74, AEBP1, PHETA1, LINC01621, LRRC52, MROH1, DNAH12, FGF8, CCDC142, MAST3, FOXN1, CAMKK2, CCDC172, FZR1, MIR4679-2, H3P6, DNAAF1, RIMOC1, ABHD16B, MPP2, HIGD2A, HECW2, CDKL5, EMP1,
COQ6, MIR4503, GPR35, MLXIPL, C1QTNF1, C6orf141, IFI27L1, GPCPD1, EFNB1, BCL2L1, KRTAP25-1, FXYD1, GSTM4, KCNK7, DSG2, ESCO2, A1BG-AS1, MKLN1, FAM120B, KCNH3, C11orf24, HIP1R, DHX38, HCK, LOC100288778,
CNN2, ENGASE, CPNE4, FSCN2, TEDC1, DNAJC21, ECI1, GOLGA8A, CHMP4A, CHRM2, LOXHD1, C1S, AMPH, EN2, GAS2L1, GPR63, C1orf54, CD200R1, CEPT1, MYO1C, CLN3, BHLHE23, MIR570, DNMT3A, APOF,
CYB5R4, ITIH3, ARF5, EEF1AKMT1, CLPTM1, KDM2B, AP5B1, KDM6B, MIR3945, MRPS23, IFIT2, GDF10, LY75, FAM43B, ADRA1D, ANGPTL5, NDUFB6, ATG5, CYB5D2, CDIN1, HNRNPL, KRT3, NEBL, MCCC2, DCAF7,
KRT10, IL4I1, MIR3125, NACA, EXOSC6, ASB4, IL12RB2, EMX2, CDK13, INTS7, MIR1234, DEAF1, HDIP1, B3GALT2, MCCC1, MIR30D, BZW1, CENPBD1P, BBS12, E2F2, DIS3, CCL2, MIR4297, MIR126, ARHGAP27,
MIR99AHG, LAPTM4B, MIR143, RADX, NEDD1, LGI1, ARRDC1-AS1, BSN-DT, GSTA2, ANKRD17, ACTB, AHR, IMP4, APOA4, FSAF1, MIR4727, AASDHPPT, MSH6, ACADSB, ID4, DMTF1, CCR10, MRPL23, ANKRD24, CIMAP2,
KLK12, HSD17B1, CFI, DHRS11, CCT7, DEF6, FAM86HP, FCGRT, LACC1, FH, H3-3B, DAP, MRPS35, GLMP, MOB4, MARCHF9, LOC641746, DDX53, BRF2, FGF18, LINC00235, CCDC34, GARIN1A, CTRC, MGARP,
MAST2, OGA, HIVEP1, FANCG, LENG1, POPDC1-AS1, VPS35L, BAD, MLLT1, GDF5, FLRT1, KIF21B, C5orf24, CNTNAP4, MAIP1, MIR4515, ACE, MIR580, PALS2, MIR4287, MED26, FIZ1, CSE1L, ADAM11, CBLB
